intracellular nitric oxide homeostasis
Rattus norvegicus, Gene Ontology annotations

A homeostatic process involved in the maintenance of a steady state level of nitric oxide within a cell.

Identifier: GO:0033484
Synonyms: cellular nitric oxide homeostasis
Parent terms: is a intracellular chemical homeostasis
Aspect: biological process
Evidence codes: IDA direct assay; ISO sequence orthology

Genes annotated directly (2):
- Adnp (activity-dependent neuroprotector homeobox): involved in, IDA PMID:16938277
- Cav1 (caveolin 1): acts upstream of or within, ISO
